Organism: Canis lupus familiaris
Source: Gene Ontology annotations
Aspect: biological process
Evidence codes: IEA electronic annotation

Genes annotated directly (3):
- CTDNEP1 (CTD nuclear envelope phosphatase 1): involved in, IEA
- PLIN5 (perilipin 5): involved in, IEA
- CNEP1R1 (CTD nuclear envelope phosphatase 1 regulatory subunit 1): involved in, IEA

GO term: positive regulation of triglyceride biosynthetic process
Any process that increases the rate, frequency, or extent of triglyceride biosynthesis. Triglyceride biosynthesis is the collection of chemical reactions and pathways resulting in the formation of triglyceride, any triester of glycerol.
Identifier: GO:0010867
Synonyms: positive regulation of triacylglycerol biosynthetic process
Parent terms: is a regulation of triglyceride biosynthetic process; is a positive regulation of lipid biosynthetic process; is a positive regulation of triglyceride metabolic process
Regulates: positively regulates triglyceride biosynthetic process
